# RAB5A

Organism: Homo sapiens
Source: Harmonizome dataset Pathway Commons Protein-Protein Interactions
Set type: interacting protein
Association: protein-protein associations from low-throughput or high-throughput protein-protein interaction data
Measurement: association by data aggregation

RAB5A, member RAS oncogene family.  (NCBI Entrez Gene Database, 5868)

Genes (813):
ABI1, ABR, ACAP2, ACOT11, ACSF2, ACTB, ACTG1, ACTN1, ACTN4, ACTR1A, ADAM10, ADD1, ADRM1, AGK, AGTR1, AHNAK, AIDA, AKR7A2, AKT1S1, ALS2, ALS2CL, ANAPC7, ANKFY1, ANKRD11, ANXA1,
ANXA11, ANXA2, ANXA3, ANXA4, ANXA5, ANXA6, ANXA7, ANXA9, AP1B1, AP1G1, AP1G2, AP1M2, AP1S1, AP2A1, AP2A2, AP2B1, AP2M1, AP3B1, AP3D1, AP3M1, AP3S1, APOL2, APPL1, APPL2, ARAF,
ARAP1, ARAP3, ARCN1, ARF1, ARF4, ARF6, ARFGEF1, ARFGEF2, ARFRP1, ARHGAP1, ARHGAP17, ARHGAP18, ARHGAP35, ARHGAP8, ARHGEF1, ARHGEF10L, ARHGEF2, ARHGEF26, ARL1, ARL15, ARL2, ARL5A, ARL6IP1, ARL8A, ARL8B,
ARPC3, ARRB1, ARRB2, ASAH1, ASPSCR1, ATG3, ATG5, ATG7, ATM, ATP13A2, ATP6V0C, ATP6V0D1, ATP6V1A, ATP6V1B2, ATP6V1C1, ATP6V1C2, ATP6V1D, ATP6V1E1, ATP6V1G1, ATP6V1H, ATR, BAG3, BAIAP2, BAZ1A, BAZ1B,
BCAP29, BCAP31, BCCIP, BECN1, BET1, BIN1, BLOC1S1, BLOC1S2, BLOC1S4, BLOC1S5, BLOC1S6, BNIP1, BZW1, CAB39, CACYBP, CADPS2, CALM1, CALR, CAND1, CANX, CAPZA1, CASK, CCDC50, CCND1, CD9,
CDC23, CDC42, CDC42BPB, CDC42BPG, CDC42SE2, CDC5L, CDH1, CDIPT, CDK1, CDK11A, CDK4, CDK5, CENPV, CFL1, CFTR, CHD3, CHD4, CHEK1, CHM, CHML, CHMP1A, CHMP1B, CHMP2A, CHMP5, CHMP6,
CHP1, CIB1, CISD2, CKAP5, CLASP2, CLCN7, CLINT1, CLN5, CLPB, CLTA, CLTC, CNN2, CNPY3, COG3, COG4, COG5, COMMD3, COPB1, COPB2, COPE, COPG1, COPG2, COPZ1, CPLX1, CPNE1,
CPNE3, CSE1L, CSNK1A1, CSNK1D, CSNK2A2, CST4, CTNNA1, CTNNB1, CTNND1, CTSA, CUX1, CXCR1, CXCR2, DCTN2, DCTN3, DGKK, DGKQ, DIAPH1, DIDO1, DNM1L, DNM2, DNMBP, DOCK1, DOCK5, DOCK6,
DOP1B, DST, DTNBP1, DUSP3, DYNC1H1, DYNC1I2, DYNC1LI1, DYNC1LI2, DYNLL1, DYNLRB1, ECSIT, EEA1, EGF, EGFR, EHD1, EHD4, EIF2B1, EIF2B2, EIF2B3, EIF2B4, EIF2B5, EIF2D, ELAVL1, ELMO3, EPB41,
EPB41L2, EPB41L5, EPHA2, EPHB2, EPS8, EPS8L2, EPS8L3, ERBB3, ERBIN, ERGIC1, ERGIC2, ERGIC3, ERLIN1, ERLIN2, EXOC1, EXOC2, EXOC3, EXOC4, EXOC5, EXOC6, EXOC7, EXOC8, EXPH5, EZR, FERMT1,
FGD3, FGD4, FIG4, FLII, FLNA, FLNB, FLNC, FLOT1, FNBP1L, FRMPD3, G3BP1, GAA, GADD45GIP1, GALC, GAPVD1, GBA1, GBE1, GBF1, GDI2, GET3, GGA1, GGA2, GGA3, GIGYF2, GLYR1,
GM2A, GNA11, GNAI1, GNAI2, GNAI3, GNAQ, GNAS, GNB1, GOLGA7, GOLIM4, GOLPH3, GOLPH3L, GOLT1B, GOPC, GOSR1, GOSR2, GPRC5A, GRB2, GRIK4, GRIPAP1, GRTP1, GSK3B, GTPBP1, HAUS1, HAUS3,
HAX1, HCFC1, HGS, HIP1, HIP1R, HLA-A, HLA-B, HLA-C, HOOK1, HOOK2, HSPA1B, HTT, IGF2BP2, IKBKE, ILF3, ILK, ILKAP, IPCEF1, IQGAP1, IQGAP2, IQGAP3, IRF9, IST1, ITGB1, ITPK1,
ITSN1, JAK1, JUP, KCNA5, KCNN3, KHDRBS1, KIF11, KIF1A, KIF20B, KIF2A, KIF3B, KIF4A, KIF5A, KIF5B, KIFC1, KLC1, KLC2, KLC4, KNTC1, KPNB1, LAMP1, LAMP2, LAMTOR3, LANCL1, LDHA,
LEMD3, LGMN, LGR5, LIMS1, LIN7C, LMO7, LRBA, LRCH4, LRP10, LSG1, LYN, MAD2L1, MAP1S, MAP2K2, MAP2K3, MAP2K4, MAPK1, MAPK13, MAPK14, MAPK3, MAPK7, MAPK8, MAPK8IP3, MAPKAPK2, MAPKAPK3,
MAPRE1, MARCKS, MARK2, MCM2, MET, MOB1B, MOGS, MON2, MOSPD2, MOV10, MSN, MTOR, MVB12A, MVP, MX1, MYH14, MYH9, MYL12A, MYL12B, MYL6, MYL6B, MYO1D, MYO6, MYO7B, MYOF,
NAAA, NAGLU, NAP1L4, NAPA, NAPG, NCAPG, NCSTN, NEDD1, NEK6, NEK9, NEU1, NF1, NF2, NIBAN2, NKIRAS2, NME2, NRAS, NRBP1, NSF, NSMCE3, NUDC, NUP50, OCRL, OSBP, OSBPL10,
OSBPL11, OSBPL3, OSBPL8, OXSR1, PACSIN2, PCTP, PCYOX1, PDCD4, PDCD6, PDCD6IP, PDGFB, PDGFRB, PDS5A, PDS5B, PDZD8, PFKL, PFKM, PFKP, PGAM5, PHACTR4, PHB1, PHB2, PHLDA2, PHLDA3, PICK1,
PIK3C2B, PIK3C3, PIK3CB, PIK3R1, PIK3R4, PIN1, PIP, PITPNA, PITPNB, PITPNM1, PKN2, PLA2G4A, PLA2G4B, PLEC, PLEK2, PLEKHA1, PLEKHA2, PLEKHA5, PLEKHA7, PLEKHF2, PLEKHG3, PLEKHH1, PLIN3, PLS1, PMF1,
PPM1A, PPM1B, PPP1CA, PPP1CB, PPP1R7, PPP1R9B, PPP2CA, PPP2R1B, PPP2R2A, PPP4R3A, PPP5C, PPT1, PRAF2, PRKAA1, PRKAB1, PRKAG1, PRKAR2A, PRKCD, PRKDC, PSAP, PSEN1, PTGIR, PTK2, PTK2B, PTP4A1,
PTPN1, PTPN6, PTPN9, RAB10, RAB11A, RAB11B, RAB13, RAB14, RAB17, RAB18, RAB19, RAB1A, RAB1B, RAB20, RAB21, RAB22A, RAB23, RAB25, RAB2A, RAB33B, RAB35, RAB37, RAB3GAP1, RAB3GAP2, RAB43,
RAB4A, RAB5B, RAB5C, RAB6A, RAB7A, RAB8A, RAB9A, RABAC1, RABEP1, RABEP2, RABGEF1, RABGGTB, RABL2A, RABL3, RABL6, RAC1, RAC2, RACGAP1, RACK1, RALA, RALB, RAN, RANBP1, RANBP17, RANGAP1,
RAP1A, RAP1GDS1, RAP2B, RAPGEF4, RASA1, RASL11A, RB1, RBSN, RBX1, REPS1, RHEB, RHOA, RHOC, RHOF, RHOG, RHOT1, RHOT2, RIC8A, RIF1, RIMS1, RIN1, RIN2, RIN3, RINT1, RIT2,
RMND1, ROCK1, RPS6KA1, RPS6KA3, RPS6KA4, RPS6KA5, RRAS, RRAS2, RSF1, RSU1, RTN3, RUFY1, S100A9, SACM1L, SAR1A, SAR1B, SCAMP1, SCAMP2, SCAMP3, SCAMP4, SCARB2, SCFD1, SCFD2, SCP2, SCYL1,
SDCBP, SDF4, SEC22B, SEC23A, SEC31A, SEC61A1, SEC61B, SEC61G, SEL1L, SELENBP1, SEPTIN10, SEPTIN11, SEPTIN14, SEPTIN2, SEPTIN7, SEPTIN8, SEPTIN9, SERPINH1, SFT2D2, SFT2D3, SGK3, SGSM3, SH2D3A, SH3BP1, SH3GL2,
SH3GLB1, SH3GLB2, SH3KBP1, SHB, SHD, SIGMAR1, SKP1, SLC25A33, SLC30A9, SLK, SMAD2, SMAD4, SMC1A, SMC2, SMC3, SMC4, SNAP23, SNAP29, SNAPIN, SNCA, SNF8, SNPH, SNTB2, SNX1, SNX12,
SNX13, SNX14, SNX15, SNX17, SNX2, SNX27, SNX3, SNX4, SNX5, SNX6, SNX7, SNX8, SNX9, SORBS1, SPC25, SPECC1L, SPTAN1, SPTBN1, SRC, SRP14, SRP68, SRP72, SSRP1, STAG1, STAM,
STAMBPL1, STARD10, STARD5, STARD7, STAT1, STAT3, STAT5A, STAT5B, STAT6, STEAP3, STK38, STK39, STOML2, STX12, STX16, STX17, STX18, STX3, STX4, STX5, STX7, STXBP2, STXBP3, SUN2, SWAP70,
SYK, SYNE2, SYNJ2BP, TAGLN2, TAOK1, TAOK3, TAP1, TAP2, TBC1D1, TBC1D10B, TBC1D15, TBC1D17, TBC1D3, TBC1D3C, TBC1D4, TBC1D9B, TEC, TELO2, TF, TFRC, TGFBRAP1, TJP1, TJP2, TLN1, TLN2,
TM9SF1, TM9SF4, TMED1, TMED10, TNF, TNFAIP8, TNK1, TOM1, TP53BP2, TPX2, TRAPPC3, TRAPPC4, TRAPPC5, TRIM24, TRIM28, TRRAP, TSC1, TSC2, TSG101, TTC19, TTI1, TUBGCP2, TXLNA, TXLNG, TYRP1,
UBC, UCHL3, UHRF1, ULK3, UNC93B1, URGCP, USE1, USH1C, USO1, USP6NL, USP8, USP9X, VAC14, VAMP3, VAMP7, VAMP8, VAPA, VAPB, VASP, VAV2, VIPAS39, VPS11, VPS16, VPS18, VPS25,
VPS26A, VPS28, VPS29, VPS33A, VPS33B, VPS35, VPS36, VPS37B, VPS39, VPS45, VPS4A, VPS4B, VPS51, VPS52, VRK1, VSNL1, VTA1, VTI1A, WASF2, WASH2P, WASHC2A, WASHC4, WASHC5, WASL, WDFY1,
WDFY3, WLS, XPO4, XPO7, XPOT, YIF1A, YKT6, ZFPL1, ZFYVE1, ZFYVE28, ZW10, ZWILCH, ZWINT

Link: http://www.ncbi.nlm.nih.gov/gene/5868
